Organism: Homo sapiens
Source: KEA3, PIPs library
Content: binding partners predicted by PIPs

Interacting proteins (27):
ACVR1B, CGB3, CREBBP, DUSP1, DUSP16, DUSP3, DUSP6, FOS, FOSL1, FOSL2, FSHB, H2AX, HIRA, KAT2B, KAT5, LHB, MAPK1, MAPK3, MAPK8, PTEN, SMAD1, SMAD2, SMAD3, SSH1, SSH2,
TGFBR1, TSHB

Kinase: MAPK9 (mitogen-activated protein kinase 9)
